# nitrendipine pharmacodynamics pathway

Organism: Rattus norvegicus
Source: Rat Genome Database Pathway Ontology annotations
Evidence codes: ISO sequence orthology

The pathway of nitrendipine-target interaction and of the biochemical or physiological responses to drug. Genetic variations can cause differences in the response of the organism to the drug.

Genes annotated directly: ISO from SMPDB (59):
- Abcc8 (ATP binding cassette subfamily C member 8)
- Abcc9 (ATP binding cassette subfamily C member 9)
- Adrb1 (adrenoceptor beta 1)
- Agtr1a (angiotensin II receptor, type 1a)
- Atp1a1 (ATPase Na+/K+ transporting subunit alpha 1)
- Atp1a2 (ATPase Na+/K+ transporting subunit alpha 2)
- Atp1a3 (ATPase Na+/K+ transporting subunit alpha 3)
- Atp1a4 (ATPase Na+/K+ transporting subunit alpha 4)
- Atp1b1 (ATPase Na+/K+ transporting subunit beta 1)
- Atp1b2 (ATPase Na+/K+ transporting subunit beta 2)
- Atp1b3 (ATPase Na+/K+ transporting subunit beta 3)
- Atp1b4 (ATPase Na+/K+ transporting family member beta 4)
- Atp2a2 (ATPase sarcoplasmic/endoplasmic reticulum Ca2+ transporting 2)
- Cacna1c (calcium voltage-gated channel subunit alpha1 C)
- Cacna1g (calcium voltage-gated channel subunit alpha1 G)
- Cacna1h (calcium voltage-gated channel subunit alpha1 H)
- Cacna2d2 (calcium voltage-gated channel auxiliary subunit alpha2delta 2)
- Cacnb1 (calcium voltage-gated channel auxiliary subunit beta 1)
- Calm1 (calmodulin 1)
- Chrm2 (cholinergic receptor, muscarinic 2)
- Dlg1 (discs large MAGUK scaffold protein 1)
- Fxyd2 (FXYD domain-containing ion transport regulator 2)
- Hcn4 (hyperpolarization activated cyclic nucleotide-gated potassium channel 4)
- Itpr1 (inositol 1,4,5-trisphosphate receptor, type 1)
- Kcna5 (potassium voltage-gated channel subfamily A member 5)
- Kcnd3 (potassium voltage-gated channel subfamily D member 3)
- Kcne1 (potassium voltage-gated channel subfamily E regulatory subunit 1)
- Kcne2 (potassium voltage-gated channel subfamily E regulatory subunit 2)
- Kcnh2 (potassium voltage-gated channel subfamily H member 2)
- Kcnip2 (potassium voltage-gated channel interacting protein 2)
- Kcnj11 (potassium inwardly-rectifying channel, subfamily J, member 11)
- Kcnj2 (potassium inwardly-rectifying channel, subfamily J, member 2)
- Kcnj3 (potassium inwardly-rectifying channel, subfamily J, member 3)
- Kcnj4 (potassium inwardly-rectifying channel, subfamily J, member 4)
- Kcnj5 (potassium inwardly-rectifying channel, subfamily J, member 5)
- Kcnj8 (potassium inwardly-rectifying channel, subfamily J, member 8)
- Kcnk1 (potassium two pore domain channel subfamily K member 1)
- Kcnq1 (potassium voltage-gated channel subfamily Q member 1)
- Mylk (myosin light chain kinase)
- Plcb1 (phospholipase C beta 1)
- Pln (phospholamban)
- Prkaca (protein kinase cAMP-activated catalytic subunit alpha)
- Prkar1a (protein kinase cAMP-dependent type I regulatory subunit alpha)
- Ryr2 (ryanodine receptor 2)
- Scn5a (sodium voltage-gated channel alpha subunit 5)
- Slc8a1 (solute carrier family 8 member A1)
- Snta1 (syntrophin, alpha 1)
- Sntb1 (syntrophin, beta 1)
- Sntb2 (syntrophin, beta 2)
- Tnnc1 (troponin C1, slow skeletal and cardiac type)
- Tnnc2 (troponin C2, fast skeletal type)
- Tnni1 (troponin I1, slow skeletal type)
- Tnni2 (troponin I2, fast skeletal type)
- Tnni3 (troponin I3, cardiac type)
- Tnnt1 (troponin T1, slow skeletal type)
- Tnnt2 (troponin T2, cardiac type)
- Tnnt3 (troponin T3, fast skeletal type)
- Tpm1 (tropomyosin 1)
- Tpm2 (tropomyosin 2)

Identifier: PW:0001903
Parent terms: is a nitrendipine drug pathway
